Organism: Homo sapiens
Source: Alliance of Genome Resources disease annotations
Evidence codes: IEA electronic annotation

Associated genes (1):
- SF3B1 (splicing factor 3b subunit 1): implicated via orthology, IEA based on HSH155 (Sce)

Disease: uterine corpus endometrial carcinoma
A uterine corpus cancer that is derives from the inner lining of the uterus.
Identifier: DOID:0050939
Parent terms: is a endometrial carcinoma; is a uterine corpus cancer
